GO term: mRNA pseudouridine synthesis
Species: Drosophila melanogaster
Database: Gene Ontology annotations
Description: The intramolecular conversion of uridine to pseudouridine in an mRNA molecule.
Identifier: GO:1990481
Synonyms: mRNA pseudouridylation
Parent terms: is a pseudouridine synthesis; is a mRNA modification
Aspect: biological process
Evidence codes: IBA biological aspect of ancestor; IMP mutant phenotype

Genes annotated directly (1):
- RluA-2 (RluA pseudouridine synthase 2): involved in, IMP PMID:36534986

Genes annotated directly: involved in, IBA (5):
CG34140, CG3045, Pus1, Nop60B, CG7849
